Organism: Drosophila melanogaster
Source: FlyBase phenotype annotations (phenotypic class, or the anatomical structure affected)

Genes whose perturbation gives this phenotype (1):
- Nrg (Neuroglian): Nrg<l10> (heat sensitive) PMID:9058324

Phenotype: abdominal 1 lateral trichoid sensillum lh2
Any abdominal lateral trichoid sensillum lh2 (FBbt:00002847) that is part of some abdominal segment 1 (FBbt:00000022).
Identifier: FBbt:00002848
Synonyms: abdominal 1 lateral sensillum trichodeum lh2
Parent terms: is a abdominal lateral trichoid sensillum lh2; part of larval abdominal segment 1
